Transcription factor: FEZF2 (FEZ family zinc finger 2)
Species: Homo sapiens
Database: ChEA3 tissue library, lymphatic
Content: genes co-expressed with the factor in samples of this tissue

Co-expressed genes (300):
KRT18P12, TRIL, SKOR2, SP8, AC011043.1, AC093724.2, AC108938.5, ZFHX3, LRCOL1, OR5BA1P, NUTF2P3, RAB43, RP11-17M15.2, LINC03124, REP15, RP11-381O7.3, FOXB2, PAPLN, RPL23AP32, ABC14-864958H18.2, HSD3BP5, RP11-236F9.2, CEACAMP6, AC018735.1, TRIOBP,
BP-2171C21.2, OR2C3, PINK1, RP11-250H24.2, GXYLT1P4, SLC25A51, ANKRD20A2P, MGAT2, ZBTB45P2, DUXAP9, RP11-1223D19.1, PTCHD3P1, ERVMER34-1, CR848007.2, H3P4, CEACAMP8, UBXN8, HAPSTR1, CYP4F25P, CH17-13I23.3, RP11-266K4.1, PRSS51, SEPTIN14P19, ZBED1, RP11-403I13.4,
FRG2KP, AMMECR1L, RP11-211N8.3, TAOK1, RP11-755J8.1, AC073464.7, CCPG1, RP11-55J15.2, RP4-758J24.4, AC007272.3, ANKRD20A1, PKD1L3, SLC30A5, RP11-407P15.1, SCAMP1, OR2A1, RP11-403I13.9, RP11-244E17.1, XXBAC-BPG181B23.6, RBBP4P2, RP11-113D6.10, AC000095.12, INSL6, ABHD16A, LINC00674,
XXBAC-BPG32J3.20, RP11-69H7.2, RPL23AP34, INHCAP, CCDC196, TP53TG3D, RTL1, RP13-228J13.10, PDXDC1, PFN1P6, FTCDNL1, RP11-50E11.2, OR5BK1P, RP11-574E24.3, ALX3, ADRB3, PFN1P3, CTD-2285G11.1, ACSM4, RP11-23J9.6, CSNK1A1, RP11-104G3.2, STUM, FAM91A1, RP11-23J9.7,
RP5-1059H15.1, RP11-213G2.1, AC144568.4, RFPL1, PPP1R2P1, OR14A2, RP1-172H20.4, ZNRF2P2, DAQB-331I12.15, YTHDF3, RP11-112J1.3, PPP1R2, RP1-152L7.5, HMGN2P27, SEC22B, RP11-74M13.5, CSPG4P11, BP-2189O9.2, SYNJ2BP-COX16, RP11-403P17.5, RP11-553K23.2, GPR79P, STRIP1, BEND3P3, AC004381.8,
RP11-506K19.1, ANKRD20A17P, TMEM191B, SMIM10L2B, CSPG4P5, RP3-461F17.3, RPS21P4, SNX18P3, PDPK2P, RP13-210D15.9, RP11-458D21.5, DIPK1B, OR4N2, ZIC5, C16orf82, RNY4P13, BMS1P21, XX-FW81066F1.2, NKX6-2, GPR162, RPL23AP87, AC016582.2, DPY19L4, DUXAP8, CCDC192,
AC023908.1, RP11-844P9.2, RSU1P3, OR8T1P, AP005242.1, RP13-512J5.1, RP11-307N16.6, RP11-690I21.3, AC010547.9, CTD-2666L21.1, RP13-210D15.4, RP11-848G14.2, AC008694.3, OOSP1, AC093616.4, RNASE2, CTNNBIP1, TMEM202, ADAM20P1, HOXA3, TK2, MBL1P, RP11-1280N14.3, GLUD1P2, NR2E3,
CCDC150P1, RP11-108M9.5, FAM187A, GBGT1, RP11-84A14.6, OS9, DDN, CXorf51B, AF011889.5, MRPL35P3, ULK4P2, RP11-177B4.1, AC025263.3, LRRC7, PTEN, CDYL2, KIAA1614, EPB41L5, ZNF883, RP5-1173I20.1, TSTD3P, H2BP2, CST13P, KCNJ13, MTRF1L,
CATSPERZ, RP13-33H18.1, RP11-231C14.6, OR2A9P, ZBTB45P1, TMC3, PPP1R2B, ANKRD20A5P, RP11-402G3.3, FAM74A3, RP11-382B18.5, RNF185, PGA4, RP11-145E5.5, RP3-511B24.5, GNRHR, E2F4, ST3GAL1P1, PDE4DIPP4, OR2A42, SULT1A2, KIAA0040, ZCCHC18, SUGT1, PRR34,
RP11-505K9.4, AC027682.1, DEFB109A, ZBTB46, ATE1OSP, RP11-474N8.9, OR7E13P, TUBA3C, BTNL10P, RP11-586K12.13, ADAM7, TAS2R1, LAP3, GCSHP3, ST7, NUDT3, ESRRAP2, MICE, IMPA1P1, AC114737.3, CCDC180, C3orf80, NPPA, PRM2, KDM4A,
RP11-504P24.3, RP11-262H14.11, ALDH3B1, RP11-756A22.7, CSNK2A3, SMURF2P1, PDPR, RNASE3, IQCF5, PDZK1P1, OR2A20P, RAB40AL, OVCA2, SBF2, CTC-312O10.2, POLDIP2, CPSF1P1, TBC1D14, INCA1, AC007283.4, DCTN5, RP11-343C2.7, MATN1, RPSAP65, HCAR2,
PLA2R1, NUPR2, LBX2, SLC68A1, HCG27, RP11-218C23.1, GIMD1, ZFP92, SLC45A4, SMIM10L2A, RP11-408E5.4, MOSMO, AC009120.3, GTF2IP2, TMEM98, RP11-453E17.3, LRRC37BP1, CSAG3, H2BC1, BMS1P4, PSPC1P1, RP11-495P10.10, MLEC, BMS1, C1QTNF9B
